PMC9675452-jciinsight-7-162101-s237.xlsx-DEGs-Rh Zhu Hipp Hs Hipp Term-v-Pre Up
Homo sapiens, Enrichr library Rummagene signatures

Study: PMC9675452
Set type: gene sets mined from supplementary tables of open-access papers
Resource: https://rummagene.com/

Labelled up (122):
ABCA2 ABTB1 ACSBG1 ADAMTS4 AIFM3 ALDH1A1 ALDOC ANXA11 ANXA6 APOD BBLN BCAS1 BCL2L2 BHLHE41 C1QTNF1 CA11 CDK18 CEBPB CLDN11 CLU CMTM5 CNP COL5A3 COL9A3 CSRP1
CYP46A1 DBP DGKQ EEIG1 EFEMP1 EGR1 EML2 EPAS1 FAIM2 FAM107A FBXL16 FOXO4 GABRD GAL3ST1 GFAP GNG7 GPR37L1 GPRC5B GSN GUK1 HAPLN2 HLF IGFBP7 IL34 IRAG1
ITM2C KANK1 KCNJ10 KCNJ4 KLF16 LGI3 LGI4 LMTK1 MAG MAL MBP MGLL MOBP MT3 MYH14 NACC2 NKX6-2 OAF PADI2 PAPLN PAQR6 PAQR8 PLAAT3 PLEKHB1 PLEKHG3
PLLP PLXNB3 PPFIA4 PPP1R14A PPP1R1B PPP6R1 PRELP PRR18 PTGDS PYGM RAMP1 RAPGEF4 RASL10B RASL12 RASSF5 RHBDL3 RIN1 RTKN S100A1 SDC4 SDS SEMA3B SEPTIN8 SHANK3 SLC25A18
SLC48A1 SLC6A1 SNTA1 SOX10 SPARCL1 SPOCK2 ST6GALNAC6 SYT12 TAMALIN TEF TESC TMEM184B TNK2 TNS3 TPCN1 TPI1 TUBA4A VAMP1 WIF1 ZBTB7A ZBTB7B ZNF385A
